# HNRNPL K562

Organism: Homo sapiens
Source: ENCODE eCLIP, as collected in the RBP Gene Set Collection v1.0
Content: genes whose RNA carries reproducible eCLIP peaks of the protein in the named cell line

Bound RNAs (1666):
CDK8, ZC3H8, NAPA, DARS1, PCM1, IL17REL, PFKFB3, NOSTRIN, GDA, ARHGAP19-SLIT1, YWHAE, TTL, KIF4A, RRP7BP, AFF4, ATP9B, ZFAND3, UBE2K, RBM33, XPO7, ERMAP, NUMBL, SPIRE1, PRDX6, KATNAL1,
ALDH1A2, ADAMTS14, LYPLA1, RTN4, PCMTD1, ZNF785, CARD18, PPP1R14C, CBX5, PNCK, NR6A1, SLC43A3, BTNL9, DNAJC1, STT3B, ABHD14B, SGK2, AFDN, ERICH2-DT, ARHGAP12, CCDC12, APTX, RFX7, DCAF17, RALGAPB,
ANKHD1-EIF4EBP3, PPP1R12C, NGLY1, TSC22D4, GRAP2, SOS1, NLK, KPNA6, CDC20, LINC02994, NUCB1, MAST1, RNF220, SPTSSA, PIK3C2A, SDC3, NBAS, SLC71A2, ESYT2, POLA2, LARP1, FHIT, TTC7B, FAM230C, PRPF40B,
POLR2A, GABRE, CALCOCO1, CMSS1, EEF1E1, LINC00923, NAXD, HIVEP1, STAG2, USP20, SRPK2, ETFA, ATG10, HERC1, METTL8, MRPL42, COPS3, RBM6, OTUD5, LINC01090, PHF2, VPS13D, RHEB, FOXL2NB, BPTF,
RPSA2, USP14, SRF, ATXN2, CALB1, LRRC20, LRCH1, RBM33-DT, DNAJC6, RCOR1, ACBD6, UBA6-DT, GLYR1, SELENOF, TNFSF4, UCHL5, COQ8A, INTS4, PRKCB, CASS4, KIAA1958, DLG1, ADD2, TMEM263, ARRB2,
SERINC1, NCS1, XXYLT1, NCOR2, ZNF292, PWWP2B, TANGO2, SMC6, KIDINS220, BKGD, DDX56, CDCA2, PSMD1, VAV1, HEPACAM2, IMMP1L, TBL1XR1, MTND5P2, ARHGAP18, NEMP1, UQCRH, NUP35, CHKA, NOVA1-DT, ZNF589,
RNF216, FOXP1, SAMSN1, FAR1, GAPVD1, DNAAF5, NCAM2, CHTOP, UBE3C, MAD1L1, PHLDB1, TMEM14B, SETD2, DTX2P1-UPK3BP1-PMS2P11, QKI, AIG1, AFMID, ZDHHC14, CD2AP, CDK6, LINC02405, HECTD4, MFN1, RAP1GAP, GPT2,
NUF2, MMS22L, CYRIB, THRA, PICALM, ZC3H11A, HNRNPF, AGFG1, HTT, OR51B5, CCDC93, TBK1, RGCC, MIR4307HG, SPC25, NCAPG2, NFIC, OGT, PRANCR, MICAL3, LSM14A, HBS1L, BANP, RAB3GAP1, RTEL1,
EIF4G3, DHCR7, DYNLT2B, FOXK2, PHF6, TRAF3IP2-AS1, NCAPD2, TGIF2-RAB5IF, YARS1, NDUFB8, WWP2, PIK3CB, WAC, COX6C, ANKMY1, CMIP, HERC2P3, YTHDC2, APBA2, CKAP5, ADI1, FAM135A, PRPF3, GABRG3, PPP4C,
DMXL2, CAND1, FGF13, CNOT2, ALAS2, RAB28, NUP107, RBM28, PPWD1, ZNF544, PPIG, MIR497HG, PREPL, SLC5A3, CLEC2D, AMER1, SLC6A6, PGM3, HCCS-DT, IDH2, METAP1, SMYD3, SH3GL3, MOSPD2, TIA1,
ZNF148, RAPGEF6, PEPD, PARP1, ARID1B, CMC1, SLC19A2, ITFG1, ARV1, WAPL, CPSF6, DIAPH3, RTN3, HBP1, RIF1, DRG1, CTSC, ZNF767P, ZNF782, ZNF652, ARID4B, GPCPD1, HPS1, EIF2B3, BMP2K,
SCML2, TCHP, RLF, ZKSCAN8, ATG4A, ANKRD20A11P, ADGRB3, GYPB, NSL1, C1RL, GRTP1, NCAPG, MBNL1, CREB3L2, DCUN1D4, OLA1, PDE4A, TMEM164, VWA8, THUMPD2, PPP1R12B, JAK1, MOB3B, SRP54, LINC02864,
LINC01194, CHST11, ANXA2, CCDC57, UBR2, CALCRL-AS1, SIRAL2, TGFB1, UGGT2, PDZD8, SPAG9, PPP3R1, ASIC4, NASP, SCMH1, MITF, ATP7A, KIF13A, CORO1C, TBC1D31, TMEM116, TPGS2, ATP1B3, TIMELESS, TFDP2,
NUP42, IMMP2L, TRIM38, ATP2C1, IDI1, GARS1-DT, PRRX2, PCNP, ST7-OT4, DCAF8, ZNF587, ABL2, GAB3, TTLL3, ZNF83, TRIOBP, STRBP, RAB11FIP2, H1-10-AS1, DFFB, ADGRD1, DLAT, FNDC3A, ARIH2, IKZF4,
RAP1A, CYP3A5, NFIX, SSX3, SSX1, LAMTOR1, ARHGAP6, PPP1R42, BMS1P1, ZUP1, TLE5, HNRNPUL1, CRAMP1, NRDC, GPR78, RASSF10-DT, PPA1, SLC30A10, GOLGA4, DIAPH1, TPCN2, VRK2, SLCO1A2, ERLEC1, UBE2E3,
CDK19, GYPA, TRIM58, B3GALT1-AS1, PDCD6IP, CAPZA2, NARF, FAR2P4, RCL1, SIK3, TMEM91, KPNA4, ANXA1, ITGB5, NSUN6, MTCL2, RAP1B, XIAP, USP12, ARRB1, EPB41L2, FBXL18, XRN2, FHL2, MICAL2,
UBE2L3, NFE2L2, THOC2, CPNE7, SAR1A, CUL3, DOCK6, ATXN7L1, MRPS6, VPS54, ATG5, SLC2A1-DT, ZC3H7A, TNPO3, EXOC4, MINDY2, BRIP1, SLC45A4, C10orf71, INPP5A, SRSF11, ADAMTSL4, ACTR2, USP24, JARID2,
CDK13, C4orf33, PDPR2P, ZNF496, NUDT3, DCAF16, TBC1D22A, FLOT2, CSTF3, FAM117B, USP32, IGF1, ESCO2, DAGLB, PHF2P2, POLR1A, TSNAX, WNK1, TMEM143, POLG, SMAD2, UBE3A, LSM8, CDCA8, UFM1,
COA1, MXI1, VAPA, TTC38, VPS26A, USP19, AVL9, TTC12, TRAPPC9, RPTOR, ARVCF, NDUFA10, GALNT2, PCGF3-AS1, RBM41, LINC01811, STAT5B, MTATP6P11, RAB10, CPED1, PCSK6, HLTF, UBE2H, LSS, MINDY4,
NECAP1, ANP32B, USP53, CTBP2, FBXL20, CREB5, GNL1, CHCHD3, TMEM181, DHRS3, PPME1, NAF1, GPR137, ANKRD36, CHEK1, GYPC, REV3L, ZSWIM1, CNNM4, SLC35D4, RPS6KA5, UBE2V1, PRKAR1B, HMGN1, UBASH3A,
CCPG1, RNF24, PPP2R1B, LRRC8D, PPT1, VPS41, PRH1, HECTD1, MEF2C, ANKHD1, HIF1A-AS3, TRNT1, SKP1, MIR3681HG, PPARGC1B, TRPC4AP, TBC1D5, NUP98, BEND7, KDM4B, MRRF, ZC3HAV1, DPP9, MINK1, NECTIN2,
EPC1, MAN2B2, TVP23C, DLD, CCAR1, ZNF33B, FLNC, HNRNPL, ZNF117, IRF2, TMEM63B, RBM5, H4C8, DNAJB12, BRD4, MAPRE2, LRRC59, SLC35A4, LCORL, MAP2K2, STRIP2, VKORC1L1, LINC01203, SIGMAR1, SORT1,
TSC22D2, TSNAX-DISC1, RNF213, TIAM2, CNOT9, FMC1-LUC7L2, BCOR, CEP85L, SPPL2B, ZNF644, LUC7L2, SMARCC1, EP400P1, TNFAIP8, YLPM1, RTEL1-TNFRSF6B, DEK, ACADM, DCAF6, ZNF407, CBLB, OSBPL9, EIF2AK3, B2M, RHAG,
CPD, RNF111, TAF4, PDE8A, RBBP8, TMEM242, KCNH2, CTNNAL1, ZFP91-CNTF, ANKRD17, ANKRD36C, CCNY, TERF2IP, PLAG1, ARHGAP39, MTCO1P19, SHC2, ZFAT, GNAQ, TMEM98, RHOXF1, PLCXD1, SCAF4, INMT-MINDY4, PRELID2,
FAM13A, EPS15, KMT2C, EIF2S3, TTC28, LINC01418, ABHD18, GTF2IRD1, CAMTA1, EEF1E1-BLOC1S5, RAB1A, TSEN15, PHYKPL, MAP2K1, VPS13C, MYD88, SNAP29, RTTN, AKAP19, SLC38A1, LRRFIP2, CFAP20DC, MSH5, PRR4, ZFP91,
RAB33B-AS1, PISD, UQCRC1, BTG2, SAMD5, MTND4P35, MBLAC2, CAMKMT, MPHOSPH10, ACVR1, ORC4, NUDCD3, KDELR2, USP48, SREBF2, FOXP4-AS1, PEX14, WARS1, RASA1, H2BC15, RAPGEF2, SGMS1, COG6, GNL2, NUP58,
LINC02432, NKAPP1, PNISR, DCAF7, PPIE, SGO1, CSNK1G1, ZBTB7A, PCGF5, PPP6R3, REEP5, TCF3, DHRSX, CEP43, EHBP1, CANX, LZTS2, ATG13, GALNT7, LIN28B, NCDN, RAD21, CYP51A1, TNRC6A, BCLAF1,
MAP4K3-DT, TMED2, SETD5, PLBD2, MLXIPL, EZH2, TTC13, COCH, DDR1, FYCO1, ANLN, MORF4L2, AP3B1, CIT, PPP2R3B, HMBOX1, ADAT2, GULP1, RNASEH2B, PDE7A, PLOD1, PGK1, C2orf42, MAPK6, HNRNPA3,
NUTM2A-AS1, ZFPM2, PDCD10, ELOVL6, TPP1, KDM4C, ANKRD12, BCR, ZFP64, TPR, TACC3, RRAS2, WWC2, POLR2J4, RASA2, SLC1A5, SLC25A37, LINGO1, DCAKD, RPAP2, NMU, MTMR3, WDR45B, PBK, EED,
LSM7, GP6-AS1, RRM2, NUP210, MLLT10, ACBD3, GRAMD4, CCNT1, UBXN2A, FRYL, SLC10A7, FBRSL1, PDS5A, NCK2, PTAR1, ZNF236, ASXL1, PDIA5, LRIG2, LEPR, ZBED6, UBR1, ITCH, POU2F1, MCU,
LINC01036, CLEC16A, RAD51AP1, RANBP3, THAP4, SASS6, ZNF8-ERVK3-1, FANCL, CFDP1, CTBP1, GPATCH8, EYA3, SGTA, ATF2, ZNF451, PLCL1, MCTS2, ADGRL1, AGPAT4, BRAF, SH3PXD2A, OXNAD1, TMEM74B, TAS2R14, GSE1,
GOLGB1, UBE2O, ADD3, GOLM2, FNDC3B, LRP8, C3orf86P, CBFA2T2, MRPL34, PAN3, PPP2R5A, CEP57L1, SRC, MYO19, CDC14A, CCDC22, EPIC1, NCOA1, MAFG, PITPNM2, SKI, SLC7A1, EPS15L1, NSD3, XPO1,
SCART1, MBD5, RAPGEF1, TMEM135, PRKAR2B, ZNF746, SRGAP2, ERMARD, ST7, ANKRD36B, C8orf88, AHDC1, PTBP2, BLTP1, MIOS, CXXC5, PURA, WRN, OGDH, B4GALT1, CNOT4, TUSC3, RSU1, INTS2, ATAD3B,
LINC-PINT, SESN2, PSMB2, CUL1, INF2, C16orf95, ACCS, PPIL4, UBAC1, ABL1, ABHD5, TMEM165, PMF1-BGLAP, PTDSS1, BCAT1, KAT2B, PRRC1, ELL, CDC73, CCDC18-AS1, LINC01278, STEAP1B, SVIP, GTPBP6, LINC00540,
SPTA1, XPR1, PRKCA, PUM2, SLC71A1, PCBP2, KPNA1, KLHDC8B, TBC1D14, MACROH2A1, RAVER1, GGNBP2, PFKL, PIK3CA, TXN, SHTN1, TBCD, TRAPPC12, KAT6A, PTBP3, DAP, SLC25A21, KMT2E, PSMD11, EPB41,
PRMT3, PRR5, LINC01980, SND1, P4HA1, LARP1B, TYK2, DNAAF4-CCPG1, FANCI, ADARB1, SEPTIN7P13, EBP, CUX1, MAPK1, VAMP4, SPI1, GRB10, POTEE, NEAT1, ZBTB44, TRIM24, SEC24D, POLR1HASP, LINC00630, TIMM23B-AGAP6,
EEIG2, ZNF702P, MYO18B, TRIM14, LINC01606, SS18, USP15, SACK1A, SSPOP, BICRA, COG3, AHCYL2, MED13L, LRRC37A4P, CTDSPL2, VILL, ANGPT1, TVP23C-CDRT4, NLRP1, TTN-AS1, PLEKHB2, RABGAP1L, TTC27, SPTB, MKLN1,
UBAC2, ARL15, FUBP1, IFT122, ERGIC1, AGAP1, LINC03077, GCLM, DENND1A, TNRC6B, LNPK, UBR3, CHD2, HACD3, CEP192, TBL1X, KDM3B, CELF1, LINC00963, STRN, GGT7, SCARB1, ARHGAP8, ZNF33A, IDE,
CISH, NMT1, NFIA, NPAT, KDM6A, ANO10, DLGAP1-AS2, MED24, PHKA1, BSDC1, PPP4R1, OTUD3, STK3, FBXL4, ELOVL5, SNX2, NDUFS7, UBE4B, METTL15, ZNF609, NQO2, CLASP2, KIZ, SAMD4A, RASA3,
RAD54L, ERI3, CREB1, LRRC8C, RAB11FIP1, CDK5RAP2, CDYL, LINC01524, ANKRD18DP, ELF4, LRRC8B, SMAP1, TBCK, HM13, WHRN, XKR3, STARD8, RBBP4, MAP3K5, TRPS1, ICA1, UCA1, PANK2, RAI14, CEP70,
MAPKAPK2, TMEM9, ANKRD28, MACROD1, RTCA, CHPT1, WIPF3, EXOC6, BLM, RBM26, ATP11B, CCDC26, PKNOX1, MIER1, CSAG1, SLC19A1, ZNF24, RREB1, GALM, LINC02882, SERPINB6, COTL1, SLC2A1, TMX3, GAB2,
DHX35, PSAT1, MAP4, EPHX2, SSBP3, ATG2A, CSMD1, RARS2, MIR3667HG, ASPSCR1, GAB1, PHIP, ANKRD11, CSNK1D, SLC9A8, ZDHHC2, FNBP4, CD99, MAP4K5, CLOCK, PRKDC, PCNT, ATP6V0D1-DT, WDR27, MED15P9,
COL18A1, FLVCR1, MIR3171HG, FAXDC2, TMC6, MARCHF7, RPS10-NUDT3, TRIM33, ZNF100, MGAT5, IQSEC1, FCHO2, DPY30, TFPI, GMPS, RRP36, DLEU1, CAVIN2-AS1, CRTC3, ENOX2, ARHGEF1, FARS2, CBFA2T3, PPP1R14A, LAMTOR5-AS1,
GATA2-AS1, ZEB2, CIZ1, INVS, AGAP6, IARS1, MAPKAPK5, LINC01029, LINC01087, PPARA, G2E3-AS1, FYTTD1, LRBA, LINC01234, LINC02506, SYTL1, CREBBP, NPTN, ZNF107, LRP5, WDR11, CEP350, SEL1L3, PORCN, RBL1,
USP9X, CRYZL1, ARHGAP19, ANKS1A, BRWD1, HS2ST1, KLHL20, SELENON, MAP3K4, SKP2, APRG1, LINC01572, RNMT, CREM, LMAN1, PDCD6-AHRR, TPTEP2, PJA2, ST3GAL3, PKP3, MICU1, LARP4, DSCR4, ACSM3, PMF1,
SORCS1, SNX33, DNAJC3, UBE2Q2P1, CEP20, MOB1B, RBAK-RBAKDN, TMEM183A, SNRNP40, TRPM4, SACM1L, LTBP3, PLA2G6, DHX9, RAB27A, TTF1, HNRNPU, LGR6, ITGB1, FLJ46284, IKZF1, SEPTIN9, XACT, XNDC1N-ZNF705EP-ALG1L9P, UXT,
RNF217, ALG12, TCAF1, PRDX6-AS1, CD99P1, CAPN2, ROR2, SNAPC3, ABCC4, CCDC144NL-AS1, CENPC, SOS2, STT3A, JMJD1C, CHD6, COPS5, HOXB6, MTND2P28, GNAS, SPCS2, TPT1-AS1, LINC03009, TSPYL2, RAB12, SYT10,
KMT2A, ATF6, KCNIP2, SFMBT2, BZW2, DNM1, PMS2P3, CLASP1, TMEM120B, DIP2B, PHF20, SCAND3, CRPPA, PTPRA, ZNF385A, CERT1, CETN3, TPTEP2-CSNK1E, SUGP2, LINC02860, KIAA1328, TXNL4B, PLEKHA2, NF1, SLC7A11,
ARHGAP11B, AGPAT3, KANSL1, DNAH14, H2AC6, DMD, FGFRL1, ESRRB, KCNJ6, STXBP5, NDUFS3, UNC5B, NEU3, TRRAP, AGAP3, ZNF445, PTP4A2, ATAD3A, MLYCD, PRKCI, TMEM168, DDT, ZCCHC7, SPRED2, TEC,
SMOC2, SEMA4B, ERV3-1, TNFRSF1B, ERBIN, PIAS4, MAN1A1, MBNL2, RIPOR3, DPY19L1, ZMYM4, ARMH4, LMBR1, CDKAL1, CHD9, PEDS1-UBE2V1, USP47, SNX9, SMARCA2, CCDC14, ATP13A3, SORBS1, LINC01359, HPCAL1, RPS6KC1,
NAP1L1, ATP11A, DENND5A, CD55, CDK5RAP1, TDG, CYBRD1, RERE, MRPS25, UBLCP1, NUSAP1, HERC4, PVT1, HBE1, GALNT5, AGO3, STX7, C9orf78, MAPK8, NAP1L4, BRWD3, PEX5, RNF19A, ZNF791, HPS3,
WASF2, SLC16A1, DHFR, NAA16, RALGPS1, LINC00534, MTCO3P11, CEP85, ZFYVE28, MIR29B2CHG, TNFSF14, SFXN1, RIPK1, NR4A2, KIF1B, CASC3, GTF2H2C, TNIK, CACNA1I, NBR1, EIF3H, HIPK3, FBXO42, RACGAP1, MTURN,
ATP5PB, CNIH3, LMF1, OSBPL3, FECH, GYPE, UBE2J2, MATCAP1, NEK7, FBXW2, SEPTIN6, LINC02456, GAS6, CCDC32, RELN, SCHLAP1, FBXO28, RNASET2, OXSR1, WDR4, ESPN, NUP214, PCMT1, IFRD1, MAP3K14-AS1,
CCDC91, MGC4859, HP1BP3, TCF4, ERVK3-1, ANKMY2, ZNF518B, GNA13, STK26, MEMO1, SAMTOR, PDCD6, RAD51B, ACSF3, FAM120A, MTCO1P2, CENPU, MRE11, KIF2C, TSPAN17, LUC7L3, DGLUCY, KATNA1, CPSF3, EHMT1,
SPIDR, R3HDM1, TENT2, LINC00383, ADK, DLGAP5, EGLN3, CYTOR, RABGEF1, GMCL1, ARPC4-TTLL3, CIDECP1, HDAC7, MARS1, VPS13A, GOLIM4, ZNF280C, SENP1, ARHGEF12, PNPLA7, METAP2, MSI2, VGLL4, KCNMB2-AS1, QTGAL,
SNX29, HPS5, TASOR2, ZFAND6, TUT4, TPTEP1, NSMCE2, HDAC4, EIPR1, HYKK, ZNRF1, GLS, TOP1, EXOSC3, DDB1, TRIM25, EHMT2, NUP153, ZP3, TMEM63A, PPHLN1, MIR6769A, NUMB, ZNF800, ATIC,
PARD3, DGKD, SELENOP, SEMA6B, SCAF11, MEIS2, KIAA0232, ACSS2, ZNF124, CRPPA-AS1, PPIH, ATG7, DAZAP1, NAMPT, YME1L1, FBXO21, SEC22A, EPRS1, MYLK3, JADE2, ANXA4, XNDC1N, TTC17, NSD2, CDC42BPA,
AIMP1, UROS, RAB7A, COP1, TAF1, GMDS-DT, Vault, NACC2, DYNC2I1, ARHGAP24, LMLN-AS1, SHKBP1, SRPK1, TM4SF19-DYNLT2B, EVL, KLHL23, APH1B, TPD52L1, LCP2, NCAL1, HEBP2, SLC8B1, RICTOR, MCF2L2, CEP152,
GNE, TM9SF2, XYLB, CHEK2, ATP6V0A2, THOP1, RTF2, ST8SIA6, RAB5IF, YEATS2, TENM1, EEF1AKMT2, RAD18, HYCC1, PUS7L, LGI4, GALK2, SLC71A3P, SLTM, FKBP5, TYW1B, RHOBTB3, PRR5-ARHGAP8, USP34, SHPRH,
LINC00470, PHF14, ELP1, PKN1, OBSCN, LMBRD1, FAM133B, ERI1, ABO, RBM10, ACACA, RFX1, UXS1, PPP2R5C, SLC25A42, PPP5C, DPM1, PTPDC1, TGFBRAP1, LYL1, TSNARE1, ARK2N, ELP3, ANXA6, TPRA1,
MARK3, CENPP, INTS6L, POLK, FBXO30, OSBPL8, EP400, ELL2, RSRC1, COPB2, HUWE1, FYB1, KIF2A, MPZL1, G2E3, KCNQ1OT1, PPP1R2, YES1, KCNJ15, MTX2, GFI1B, ATXN7, SLAIN2, CRADD, FLNB,
WASL, AOPEP, CYSTM1, STON2, CENPO, FBXL9P, ARID1A, ECT2, TUBGCP3, JAK2, LINC00958, GRIPAP1, HOXB3, MGRN1, ZNF394, TNPO1, EHD2, OGG1, AGAP4, TOM1, IGF2BP2, CLCC1, SLC12A6, COG5, LINC01446,
ACVR2B, ASAP2, TBKBP1, P2RX1, NSRP1, LYN, EXT2, CDC45, NDUFV2, RBAK, FAM168A, LINC02327, CCSAP, TSPOAP1, TRPM7, POT1, ZNF75D, TATDN1, MCM8, SEC31A, TGS1, LRCH3, RALA, PIP4K2A, ARAP1,
TCF12, AAMDC, TMOD1, MTREX, SYNJ2, UBA6, LINC01169, STARD9, CKAP2, TAB2, POFUT3, LINC00649, ANAPC10, BCAR1, TLK1, RILPL1, PRKRIP1, TUBD1, LINC01608, FAF1, NUTM2B-AS1, HBG2, PIKFYVE, SMCHD1, ANK1,
MARCHF3, ACSL3, DMAC2, LINC02476, PSMA1, MON2, PNO1, SRRM5, CABIN1, SQLE, JPX, RNF114, LTBR, H2BC11, XK, STAM, CPZ, EPS15-AS1, USP22, ATRX, NHSL3, TNRC18, ZNF655, LRPPRC, AFG2A,
PFKFB4, FNIP1, MAP2K7, QSER1, SPG11, MYO1D, E2F3, UBR4, PCBP4, MIB1, PRKX, GABBR1, ANKRD40, ZNF207, SLC7A5, RUNX1, PKN2, MAPK8IP3, LCP1, MTMR14, PPM1D, PSMA3-AS1, CRYBB2P1, DTL, LINC00115,
LINC01287, PTK2, VWDE, MAP3K2, ANKIB1, UCKL1, AKNAD1, MSH5-SAPCD1, GNGT1, PHKB, NCOR1, ILRUN, PEAK1, QTMAN, TMEM161B-DT, ZMIZ1
